Organism: Homo sapiens
Source: miEAA, miRPathDB GO Biological process mature

microRNAs (37):
hsa-miR-206 hsa-miR-34a-5p hsa-miR-17-5p hsa-miR-625-3p hsa-miR-106a-5p hsa-miR-199a-5p hsa-miR-135a-5p hsa-miR-204-5p hsa-miR-153-3p hsa-miR-184 hsa-miR-200a-3p hsa-miR-26b-5p hsa-miR-205-5p hsa-miR-181a-5p hsa-miR-125a-5p hsa-miR-101-3p hsa-miR-200c-3p hsa-miR-200b-3p hsa-miR-34c-5p hsa-miR-574-3p hsa-miR-143-3p hsa-miR-146a-5p hsa-miR-23a-3p hsa-miR-630 hsa-miR-29b-3p
hsa-miR-21-5p hsa-miR-133b hsa-miR-448 hsa-miR-582-5p hsa-miR-125b-5p hsa-miR-708-5p hsa-miR-27a-3p hsa-miR-663a hsa-miR-22-3p hsa-miR-221-3p hsa-miR-145-5p hsa-miR-9-5p

microRNA set: reactive oxygen species metabolic process
